regulation of L-glutamate import across plasma membrane
Mus musculus, Gene Ontology annotations

Any process that modulates the frequency, rate or extent of L-glutamate import into a cell.

Identifier: GO:0002036
Synonyms: regulation of L-glutamate uptake
Parent terms: is a regulation of amino acid import across plasma membrane; is a regulation of organic acid transport
Regulates: regulates L-glutamate import across plasma membrane
Child terms with annotated genes: negative regulation of L-glutamate import across plasma membrane (2); positive regulation of L-glutamate import across plasma membrane (5); regulation of glutamate uptake involved in transmission of nerve impulse (3)
Aspect: biological process
Evidence codes: IDA direct assay

Genes annotated directly (1):
- Septin2 (septin 2): acts upstream of or within, IDA PMID:14723703

Further genes annotated to more specific terms (8):
- Psen1 (presenilin 1)
- Itgb1 (integrin beta 1 (fibronectin receptor beta))
- Slc17a8 (solute carrier family 17 (sodium-dependent inorganic phosphate cotransporter), member 8)
- Arl6ip1 (ADP-ribosylation factor-like 6 interacting protein 1)
- Arhgef11 (Rho guanine nucleotide exchange factor 11)
- Arl6ip5 (ADP-ribosylation factor-like 6 interacting protein 5)
- Per2 (period circadian clock 2)
- Tnf (tumor necrosis factor)
